Set: eukaryotic translation elongation factor 1 complex
Species: Homo sapiens
Database: Harmonizome dataset COMPARTMENTS Text-mining Protein Localization Evidence Scores
Description: A multisubunit nucleotide exchange complex that binds GTP and aminoacyl-tRNAs, and catalyzes their codon-dependent placement at the A-site of the ribosome. In humans, the complex is composed of four subunits, alpha, beta, delta and gamma. (Gene Ontology, GO_0005853)
Set type: cellular component
Association: protein-cellular component associations from automated text-mining of biomedical literature
Measurement: association by text-mining

Genes (18):
- EEF1B2 (eukaryotic translation elongation factor 1 beta 2)
- POLR2F (RNA polymerase II, I and III subunit F)
- PCDH10 (protocadherin 10)
- GSPT1 (G1 to S phase transition 1)
- EEF1A2 (eukaryotic translation elongation factor 1 alpha 2)
- RPL6 (ribosomal protein L6)
- EEF1A1 (eukaryotic translation elongation factor 1 alpha 1)
- CORO1A (coronin 1A)
- PHGDH (phosphoglycerate dehydrogenase)
- RANBP1 (RAN binding protein 1)
- OAT (ornithine aminotransferase)
- PRDX6 (peroxiredoxin 6)
- ARHGAP1 (Rho GTPase activating protein 1)
- TPM3 (tropomyosin 3)
- IDH1 (isocitrate dehydrogenase (NADP(+)) 1)
- MDM2 (MDM2 proto-oncogene)
- CALB2 (calbindin 2)
- TXN (thioredoxin)
